HILS1
Homo sapiens, Enrichr library Enrichr Submissions TF-Gene Coocurrence

Set type: genes that most often occur with a transcription factor in gene lists submitted by users
Resource: http://amp.pharm.mssm.edu/Enrichr

Genes (299):
ABCC3, ADAM19, ADGRG1, ADM, AHNAK, AMIGO2, ANGPTL2, ANGPTL4, ANK1, ANK3, ANKRD1, APOD, APOLD1, ARHGEF2, ARID5B, ASB2, ATF3, ATOH8, ATP1A2, AURKB, BCHE, BCL2, BCL3, BHLHE40, BHLHE41,
BTG2, C1QTNF1, CACNA1A, CAMK2N1, CAPN3, CCIN, CCL2, CCN1, CCN2, CCND1, CDC6, CDH19, CDKN1A, CELSR1, CHD6, CITED2, COL16A1, COL1A1, COL1A2, COL6A3, COL9A2, COL9A3, CORO2B, CPA4, CPAMD8,
CPNE1, CPNE5, CRABP2, CSTB, CXCL10, CXXC5, CYP1B1, DACT1, DDIT4, DDR2, DHRS3, DHX8, DLC1, DNPEP, DPYSL2, DUSP1, DUSP5, DUSP6, E2F2, ECM1, EDNRB, EFNA2, EGFLAM, EGR1, EGR2,
EGR3, EMP1, EMP3, ENC1, EPHB2, EPHB3, ETV4, EXTL1, FADS1, FAM222A, FBLN2, FCRLA, FEM1C, FGFR1, FKBP5, FLNB, FMN1, FMO4, FOS, FOSB, FOSL1, FST, FZD9, GADD45A, GADD45B,
GADD45G, GAS1, GAS7, GASK1B, GBP3, GDF15, GLI1, GLI2, GMPR, GPNMB, GPRC5B, GSG1, HECA, HES1, HES6, HEY1, HHAT, HIC1, HJURP, HMCN1, HMGA2, HOOK1, HOOK2, HOXB5, ID1,
ID3, IER2, IER3, IGF2BP1, IGFBP4, IGFBP5, IGFBP6, IL6, INHBA, INHBB, ISG20, ITGA3, ITM2C, JUN, JUNB, KCNJ2, KCNN4, KCTD11, KCTD15, KHSRP, KIF21B, KIF26B, KLF6, KLF9, KRT15,
LEF1, LGALS12, LGALSL, LHFPL3, LIF, LIMCH1, LMNA, LOXL1, LOXL2, LPAR1, LRIG1, LRRC32, LTBP2, LZTS1, MALAT1, MEF2C, MELTF, MEOX1, MIAT, MICAL2, MLF2, MME, MRTFA, MSC, MT2A,
MYL9, MYO10, NABP1, NAPSA, NCOA3, NEAT1, NEDD4L, NES, NEURL1, NEXN, NFIB, NFKBIA, NGFR, NLRP6, NOG, NPPC, NR1D1, NR4A1, NR4A2, NR4A3, NRP2, NTRK2, NUAK1, OSER1, P2RX7,
P2RY6, PDE4DIP, PDGFRA, PDZK1IP1, PHACTR1, PIGU, PIM1, PIMREG, PKNOX2, PLAT, PLAU, PLAUR, PLP1, PLXDC1, PMEPA1, POPDC1, PPP1R1B, PPP1R9B, PRELP, PRG2, PRKCH, PRKCSH, PRRX1, PRSS23, PTGES,
PTGS2, PXDN, RAMP1, RAP1GAP, RAPGEF3, RASD1, RCSD1, RGS16, RGS18, RGS2, RGS3, RHOJ, RRM2, RTN4RL1, RUNX1, RUNX3, S100A1, S100B, SACK1D, SDC3, SEMA3B, SEMA6A, SERPINB8, SERPINE1, SGCA,
SGK1, SLC16A6, SLC1A4, SLC2A3, SLC43A3, SLC6A2, SLC7A5, SLURP1, SMAD7, SMIM29, SNAI1, SOCS3, SOX10, SOX6, SOX8, SOX9, SPARC, SPHK1, SPP1, STC2, SYNPO, TAMALIN, TBX2, TBX3, TGFBR3,
TGM2, THBS1, TIMP3, TINAGL1, TMEM119, TNFAIP2, TNS3, TRAF3, TRIB1, TRIM63, TTYH1, TTYH2, TUBB2B, TXNIP, UCN2, UHRF1, VCAN, VEGFA, VIM, VSIG2, WNK4, ZFP36, ZFP36L1, ZMYND8
